Organism: Homo sapiens
Source: Enrichr library TRANSFAC and JASPAR PWMs
Set type: genes with a predicted binding motif of a transcription factor near the promoter
Resource: http://jaspar.genereg.net/html/DOWNLOAD/

Genes (264):
CAPN3, BTBD18, PI4KB, ZNF391, DENND5A, TCEAL7, MTRF1, MRPL55, PAICS, TIFAB, FCAR, PHF10, MNT, ASTE1, MYO16, CREB5, DTX4, POU1F1, IFT20, MRM3, TRIM58, METTL25, ALDH3B2, BRCA1, FAM107A,
FBXO38, PCDHA2, F2RL2, PALS1, SLC13A3, TMTC1, SAA4, GDE1, TYW1B, C1orf53, HRK, POLR1F, BRD2, HYPK, CDY1B, C6orf132, TRMT10A, SRA1, RPS20, SLC6A16, HHIPL2, RAP1GAP, DNAJA2, GPR183, NAT9,
ARAP1, EPM2AIP1, RAB10, SLC9A1, C19orf47, LRRC43, AK3, USP22, IFT56, LYN, FDXACB1, ARL5B, MTTP, MPI, EAF2, MCRIP2, DDX60L, ADPRHL1, CEACAM6, BRF1, CDY1, OR56A1, COTL1, DHRS9, IL17C,
PXDC1, MZB1, MTO1, CAVIN4, IQSEC1, CLEC12A, CATSPERD, RBBP6, LRIG1, RBM22, POLR1H, HK1, PHKA2, CELF4, RNF186, HARS2, UXT, TBC1D20, TNC, WRAP53, CA2, DPY19L3, KRTAP10-7, KAT5, FOSB,
CHST3, CLRN3, TPK1, ABCA1, SYN3, IGSF1, TYK2, PLPP1, TMEM165, TUBB2B, CDK4, ARMCX3, PRRC2A, FAM124B, HBP1, TLR10, SMS, MLH1, DNAAF6, ZFYVE27, WSB2, PTPRS, TTC23, TMUB2, FUT1,
C1orf74, SKA1, C10orf67, TATDN3, ACADS, TUBA1A, JUN, APPL2, DCAF6, PRC1, DFFA, FAM180A, HTR1F, YPEL3, SERTAD3, GGT1, KCNC4, HSPA12A, SLC39A14, SCN2A, XPNPEP1, UGCG, PAK1, FGF21, CALM2,
RPL24, DNAJB6, C1orf226, FAM53C, CTC1, ZNF219, ZFAND2B, KPNA4, SPHAR, NECTIN1, PTPRO, ZNF749, TTC39C, LRRC28, ARSD, EFL1, MTAP, LMO3, CEP112, DAW1, RBP5, COL5A2, NHSL3, CDY2B, GTF2H1,
C10orf88, SEPHS1, HECA, PLAA, RFX4, THEM4, ATP9B, FOXRED1, ENTHD1, UBE2N, CDIPT, MTUS1, DNAH17, H2BC11, WIPF2, TPR, SREBF2, RPL21, PEX14, IL33, FAM186A, RIMS1, PPP1R3F, CT55, CCP110,
UBE2B, ABCB1, OSM, PRKAG2, ASB16-AS1, KIR3DL3, NIT1, CRIPAK, NLRP11, YY2, CRELD1, AKAP19, ZNF687, ACACA, MCM10, GTF2B, MAPK15, NCBP1, KRTAP10-5, METTL14, RALGAPB, SLC25A48, ABHD11, APTX, MSANTD2,
IL23A, CEACAM3, LRRC34, AMZ2, CWF19L2, NAP1L4, CDY2A, AGAP1, PEX3, RTL3, TLE6, PHGDH, ULK2, RNPS1, TNFRSF13C, CYB561A3, MPV17L2, IGFL3, SIAH3, TEKT1, KPNA5, PSMB2, ZBTB34, HES4, C4orf46,
MOB4, LRRC23, TAC1, TRPC1, ZFP37, HPS5, ATP6V1B2, EXD2, CALML4, GNMT, LYZL6, REL, ZNF668, NACA

Gene list: ATF1 (human)
